HS888T
Homo sapiens, Harmonizome dataset CCLE Cell Line Gene CNV Profiles

disease: osteosarcoma (bone primary) (Cell Line Ontology, CLO_0004186)

Set type: cell line
Association: gene-cell line associations by copy number variation of gene across cell lines
Measurement: copy number variation by microarray

High copy number (20):
- KCTD8 (potassium channel tetramerization domain containing 8)
- PDGFRL (platelet derived growth factor receptor like)
- FAM74A3 (family with sequence similarity 74 member A3)
- SPATA31A3 (SPATA31 subfamily A member 3)
- KCNIP4 (potassium voltage-gated channel interacting protein 4)
- COMMD10 (COMM domain containing 10)
- HERC2P2 (HERC2 pseudogene 2)
- GUCY1A1 (guanylate cyclase 1 soluble subunit alpha 1)
- LINC01106 (long independently transcribed non-coding RNA 1106)
- POTEG (POTE ankyrin domain family member G)
- SCAPER (S-phase cyclin A associated protein in the ER)
- POTEM (POTE ankyrin domain family member M)
- OR11H1 (olfactory receptor family 11 subfamily H member 1)
- SPATA31C1 (SPATA31 subfamily C member 1)
- ZNF658 (zinc finger protein 658)
- TRIM49C (tripartite motif containing 49C)
- LINC00965 (long independently transcribed non-coding RNA 965)
- LINC01098 (long independently transcribed non-coding RNA 1098)
- GRID2 (glutamate ionotropic receptor delta type subunit 2)
- CFHR2 (complement factor H related 2)

Low copy number (83):
ZEB1 LOC643339 LOC100271832 PLA2G6 LOC441204 LOC643201 ING5 CARMN DTYMK EIF3B CDK14 BRSK2 GPAT4 PSMB9 COBL ZFAT EFEMP2 PRKCB C16orf46 HECW2 LDC1P HCG22 LOC100287010 THADA TAP1
MIR3667HG NF1P2 FAM135B PRKCE MIR548Y CMIP ABCC8 APBA2 LOC100294362 HLA-DQB1 DISP1 RGS7 MOB2 NEDD9 CAPN1 SLC2A14 COL22A1 TMEM178B LOXHD1 TBC1D16 KRTAP2-1 RPTOR RAD51B TRIM16 REEP1
RHCE RNF213 ANK2 LINC00648 COLEC12 SPDYC MALT1 CPT1B CHKB-CPT1B CD300C GRIA3 GMEB2 GCLC KALRN IRAK2 ATXN2L MIR4721 TUFM PIP4K2A LINC01387 LMCD1-AS1 FBXO40 OR4F21 KCNQ3 IQSEC3
MGAT5B HLA-A ADARB2 LILRA3 CST9L TMEM132D SEMA5B SDK1
